Organism: Danio rerio
Source: Gene Ontology annotations
Aspect: molecular function
Evidence codes: IEA electronic annotation

Genes annotated directly (1):
- uap1 (UDP-N-acetylglucosamine pyrophosphorylase 1): enables, IEA

GO term: UDP-N-acetylgalactosamine diphosphorylase activity
Catalysis of the reaction: UTP + N-acetyl-alpha-D-galactosamine 1-phosphate = diphosphate + UDP-N-acetyl-D-galactosamine.
Identifier: GO:0052630
Synonyms: N-acetylgalactosamine 1-phosphate uridylyltransferase; N-acetylgalactosamine-1-phosphate uridyltransferase activity; UDP-acetylgalactosamine pyrophosphorylase activity; UDP-GalNAc pyrophosphorylase activity; UDP-N-acetylgalactosamine pyrophosphorylase activity; uridine diphosphate-N-acetylgalactosamine pyrophosphorylase activity
Parent terms: is a uridylyltransferase activity
